Non-Pigmented Tail Tip MP:0005175
Mus musculus, Enrichr library MGI Mammalian Phenotype Level 4 2024

Set type: genes associated with a phenotype
Resource: http://www.informatics.jax.org/

Genes (9):
Aebp2 Dock7 Kit Kitl Mcoln3 Mitf Pfas Rack1 Sox10
